microRNA set: high-density lipoprotein particle remodeling (GO:0034375)
Species: Mus musculus
Database: miEAA, GO Annotations indirect mature

microRNAs (13):
mmu-miR-33-5p, mmu-let-7b-5p, mmu-miR-1981-5p, mmu-miR-5120, mmu-miR-340-5p, mmu-miR-1892, mmu-miR-26a-5p, mmu-miR-1971, mmu-miR-24-3p, mmu-miR-26b-5p, mmu-miR-142a-5p, mmu-miR-19b-3p, mmu-miR-124-3p
